Compound: NSC19637
Species: Homo sapiens
Database: Probes & Drugs

Targets (6):
- ALDH1A1 (aldehyde dehydrogenase 1 family member A1): biochemical pActivity 4.35
- MAPT (microtubule associated protein tau): biochemical pActivity 5.0
- NPC1 (NPC intracellular cholesterol transporter 1): biochemical pActivity 5.45
- RAB9A (RAB9A, member RAS oncogene family): biochemical pActivity 5.45
- RORC (RAR related orphan receptor C): biochemical pActivity 4.45
- SKN-1: biochemical pActivity 4.4
